CD302 (Homo sapiens): relations recorded in curated interaction databases

CD302 interacts with ARL13B (IntAct/BioGRID) [PMID 32296183]; BCL2L11 (BioGRID) [PMID 18420585]; CANX (BioGRID) [PMID 35271311]; CD53 (IntAct/BioGRID) [PMID 32296183]; ERGIC3 (IntAct/BioGRID) [PMID 32296183]; FATE1 (BioGRID) [PMID 25416956]; FNDC9 (IntAct) [PMID 32296183]; GET1 (IntAct/BioGRID) [PMID 32296183]; GPX8 (IntAct/BioGRID) [PMID 32296183]; HNF1A (BIND) [PMID 14988562]; IFNGR2 (IntAct/BioGRID) [PMID 32296183]; IL10RA (IntAct) [PMID 32296183]; IL7R (IntAct) [PMID 32296183]; METTL3 (IntAct/BioGRID) [PMID 29507755]; OPRM1 (IntAct/BioGRID) [PMID 32296183].